# Setdb1

Organism: Mus musculus
Source: miEAA, TransmiR Transcription factors precursor

microRNAs (40):
mmu-mir-3473f, mmu-mir-6933, mmu-mir-7065, mmu-mir-1930, mmu-mir-151, mmu-mir-7023, mmu-mir-208a, mmu-mir-7217, mmu-mir-709, mmu-mir-6984, mmu-mir-6911, mmu-mir-335, mmu-mir-688, mmu-mir-1198, mmu-mir-148b, mmu-mir-186, mmu-mir-101c, mmu-mir-331, mmu-mir-7218, mmu-mir-5620, mmu-mir-8092, mmu-mir-1983, mmu-mir-1981, mmu-mir-7019, mmu-mir-6359,
mmu-mir-5112, mmu-mir-340, mmu-mir-6905, mmu-mir-6974, mmu-mir-330, mmu-mir-3099, mmu-mir-1946b, mmu-mir-7237, mmu-mir-6236, mmu-mir-8093, mmu-mir-8108, mmu-mir-7682, mmu-mir-7061, mmu-mir-6962, mmu-mir-1843a
